heart process
Homo sapiens, Harmonizome dataset GO Biological Process Annotations 2023

A circulatory system process carried out by the heart. The heart is a hollow, muscular organ, which, by contracting rhythmically, keeps up the circulation of the blood. The heart is a hollow, muscular organ, which, by contracting rhythmically, keeps up the circulation of the blood. (Gene Ontology, GO_0003015)

Link: http://amigo.geneontology.org/amigo/term/GO_0003015
Set type: biological process
Association: gene-biological process associations from curated gene annotations
Measurement: association by literature curation

Genes (17):
SGCZ, ACE, MYL7, TRDN, TNNI3, RANGRF, MYL2, SGCG, SOD1, ZNHIT1, SGCD, PPCS, RAMP3, ACTC1, GPX1, FYN, NOX4
